bone morphogenesis
Canis lupus familiaris, Gene Ontology annotations

The process in which bones are generated and organized.

Identifier: GO:0060349
Parent terms: is a animal organ morphogenesis; part of skeletal system morphogenesis; part of bone development
Child terms with annotated genes: endochondral bone morphogenesis (13); craniofacial suture morphogenesis (3)
Aspect: biological process
Evidence codes: IBA biological aspect of ancestor; IEA electronic annotation

Genes annotated directly (1):
- IFITM5 (interferon induced transmembrane protein 5): involved in, IBA; IEA

Genes annotated directly: involved in, IEA (7):
ACTN3, CYP26B1, FGFR3, LRP5, LTF, MMP13, SFRP4

Further genes annotated to more specific terms (15):
STC1 BMP4 TRPV4 TIFAB NPR2 NEUROG1 INPPL1 CER1 SOX9 NPPC TWIST1 ATF2 TMEM119 COL13A1 DLX5
